Set: MME
Species: Homo sapiens
Database: Enrichr library BioPlex 2017
Set type: proteins that physically interact with the named protein or belong to its complex
Resource: http://bioplex.hms.harvard.edu/

Genes (20):
- LEMD3 (LEM domain containing 3)
- SLC10A7 (solute carrier family 10 member 7)
- POMGNT1 (protein O-linked mannose N-acetylglucosaminyltransferase 1 (beta 1,2-))
- B4GALT1 (beta-1,4-galactosyltransferase 1)
- PLD6 (phospholipase D family member 6)
- MANEAL (mannosidase endo-alpha like)
- PAM16 (presequence translocase associated motor 16)
- PRXL2A (peroxiredoxin like 2A)
- MANEA (mannosidase endo-alpha)
- LEMD2 (LEM domain nuclear envelope protein 2)
- ODZ3
- PXMP2 (peroxisomal membrane protein 2)
- ACSL4 (acyl-CoA synthetase long chain family member 4)
- TMEM223 (transmembrane protein 223)
- GALNT7 (polypeptide N-acetylgalactosaminyltransferase 7)
- LOC100507680
- STARD3 (StAR related lipid transfer domain containing 3)
- GLT8D2 (glycosyltransferase 8 domain containing 2)
- SLC67A1 (solute carrier family 67 member 1)
- EPHB4 (EPH receptor B4)
